autosomal dominant intellectual developmental disorder
Homo sapiens, Rat Genome Database disease ontology annotations

A intellectual disability characterized by an autosomal dominant inheritance pattern.

Identifier: DOID:0060307
Synonyms: autosomal dominant intellectual disability; autosomal dominant mental retardation; autosomal dominant non-syndromic intellectual disability; autosomal dominant non-syndromic mental retardation
Parent terms: is a autosomal dominant disease; is a intellectual disability
Child terms with annotated genes: Koolen de Vries syndrome (1); Bryant-Li-Bhoj neurodevelopmental syndrome (2); developmental delay, dysmorphic facies, and brain anomalies (1); autosomal dominant intellectual developmental disorder 57 (2); autosomal dominant intellectual developmental disorder 58 (1); autosomal dominant intellectual developmental disorder 59 (1); autosomal dominant intellectual developmental disorder 61 (4); autosomal dominant intellectual developmental disorder 62 (1); autosomal dominant intellectual developmental disorder 63 with macrocephaly (1); autosomal dominant intellectual developmental disorder 64 (1); autosomal dominant intellectual developmental disorder 65 (2); autosomal dominant intellectual developmental disorder 66 (1); autosomal dominant intellectual developmental disorder 67 (1); autosomal dominant intellectual developmental disorder 68 (1); autosomal dominant intellectual developmental disorder 69 (1); autosomal dominant intellectual developmental disorder 70 (1); autosomal dominant intellectual developmental disorder 71 with behavioral abnormalities (1); autosomal dominant intellectual developmental disorder 72 (1); autosomal dominant intellectual developmental disorder 73 (2); autosomal dominant intellectual developmental disorder 74 (1); autosomal dominant intellectual developmental disorder 75 (1); autosomal dominant intellectual developmental disorder type FRA12A (1); autosomal dominant intellectual developmental disorder 60 with seizures (2); intellectual developmental disorder with dysmorphic facies and behavioral abnormalities (1); neurodevelopmental disorder with or without autism or seizures (2); ReNU syndrome (1); neurodevelopmental disorder with speech delay, movement abnormalities, and seizures (1); intellectual developmental disorder with seizures and dysmorphic facies (1); autosomal dominant intellectual developmental disorder 1 (7); autosomal dominant intellectual developmental disorder 2 (1); autosomal dominant intellectual developmental disorder 3 (1); autosomal dominant intellectual developmental disorder 4 (1); autosomal dominant intellectual developmental disorder 5 (2); autosomal dominant intellectual developmental disorder 6 (1); autosomal dominant intellectual developmental disorder 7 (1); autosomal dominant neurodevelopmental disorder with or without hyperkinetic movements and seizures (1); NESCAV syndrome (2); autosomal dominant intellectual developmental disorder 10 (1); autosomal dominant intellectual developmental disorder 11 (1); Schuurs-Hoeijmakers syndrome (1); GAND syndrome (1); autosomal dominant intellectual developmental disorder 19 (1); neurodevelopmental disorder with hypotonia, stereotypic hand movements, and impaired language (2); autosomal dominant intellectual developmental disorder 21 (1); autosomal dominant intellectual developmental disorder 22 (1); autosomal dominant intellectual developmental disorder 23 (2); Vulto-van Silfout-de Vries syndrome (1); Xia-Gibbs syndrome (1); autosomal dominant intellectual developmental disorder 26 (4); Coffin-Siris syndrome 9 (1); Helsmoortel-Van Der Aa syndrome (1); autosomal dominant intellectual developmental disorder 29 (2); autosomal dominant intellectual developmental disorder 30 (2); autosomal dominant intellectual developmental disorder 31 (1); Arboleda-Tham syndrome (3); autosomal dominant intellectual developmental disorder 33 (1); autosomal dominant intellectual developmental disorder 34 (1); autosomal dominant intellectual developmental disorder 35 (1); autosomal dominant intellectual developmental disorder 36 (1); White-Sutton syndrome (3)
Evidence codes: IAGP association of genotype and phenotype; ISS sequence or structural similarity

Genes annotated directly (16):
- GRIN2B (glutamate ionotropic receptor NMDA type subunit 2B): IAGP from ClinVar PMID:25741868
- ZNF292 (zinc finger protein 292): IAGP from ClinVar PMID:25741868
- GNB1 (G protein subunit beta 1): IAGP from ClinVar PMID:25741868
- CLTC (clathrin heavy chain): IAGP from ClinVar PMID:25741868
- POLG (DNA polymerase gamma, catalytic subunit): IAGP from ClinVar PMID:14745080
- MBD5 (methyl-CpG binding domain protein 5): ISS from MouseDO
- KCNQ5 (potassium voltage-gated channel subfamily Q member 5): IAGP from ClinVar PMID:25741868
- BRSK2 (BR serine/threonine kinase 2): IAGP from ClinVar PMID:25741868
- CSNK2B (casein kinase 2 beta): IAGP from ClinVar PMID:25741868
- DEAF1 (DEAF1 transcription factor): IAGP from ClinVar PMID:25741868
- AUTS2 (activator of transcription and developmental regulator AUTS2): ISS from MouseDO
- SCN2A (sodium voltage-gated channel alpha subunit 2): IAGP from ClinVar; IAGP from ClinVar PMID:25741868
- ZBTB18 (zinc finger and BTB domain containing 18): ISS from MouseDO
- JARID2 (jumonji and AT-rich interaction domain containing 2): IAGP from ClinVar PMID:25741868
- LDB1 (LIM domain binding 1): IAGP from ClinVar PMID:25741868
- TRPM3 (transient receptor potential cation channel subfamily M member 3): IAGP from ClinVar PMID:25741868

Genes annotated directly: IAGP from ClinVar (5):
- CIC (capicua transcriptional repressor)
- KAT6B (lysine acetyltransferase 6B)
- NAA10 (N-alpha-acetyltransferase 10, NatA catalytic subunit)
- PRICKLE2 (prickle planar cell polarity protein 2)
- SMARCA2 (SWI/SNF related BAF chromatin remodeling complex subunit ATPase 2)

Further genes annotated to more specific terms (147):
ADNP, AHDC1, AP2M1, ARID1A, ARID1B, ARID2, ARSL, ASH1L, ATP2B1, ATXN7L3, BICRA, BPTF, BRD4, CACNA1A, CACNA1C, CACNG2, CAMK2A, CAMK2B, CAMK2G, CDH15, CERT1, CHAMP1, CHD1, CHD2, CHD3,
CHD4, COG6, COL5A1, CTCF, CTNNB1, CUL3, DDX17, DHX30, DHX9, DIP2B, DLG4, DOCK8, DPF2, DPP6, DYRK1A, DZIP1, EEF1A2, EPB41L1, FAM13A, FBXO11, FBXW7, FRMD5, GATAD2B, GIGYF1, GLI2,
GLI3, GRIA1, GRIN1, H3-3A, H3-3B, HIVEP2, HNRNPC, INTS1, INTS6, KANSL1, KAT6A, KCNK3, KDM2B, KDM4B, KDM8, KIF1A, KIRREL3, KLHL20, KMT2B, KMT2D, KMT2E, KMT5B, LMAN2L, LRRC7, MARK2,
MED13, MEF2C, MYCBP2, MYT1L, NAA15, NDUFA13, NFE2L2, NUS1, OCRL, OSM, PACS1, PIP5K1A, PIP5K1C, PLIN4, POGZ, POLR1A, PPP2CA, PPP2R1A, PPP2R5C, PPP2R5D, PSMC3, PSMC5, PUM1, PURA, QARS1,
RAB11B, RAC1, RARB, RFX7, RNF2, RNU4-2, RNU5B-1, RYR1, SCAF4, SET, SETBP1, SETD1A, SETD2, SETD5, SLC2A9-AS3, SMARCA4, SMARCB1, SMARCC2, SMARCD1, SMARCE1, SOX11, SOX4, SRC, SRRM2, SRSF1,
STAG1, SUPT16H, SYNGAP1, SYNGAP1-AS1, TAF4, TANC2, TAOK1, TBL1XR1, TLK2, TNPO2, TRA2B, TRIO, TRIP12, U2AF2, UBR5, UNC13A, WDFY3, WDR1, YWHAZ, YY1, ZBTB7A, ZMYND11
